Organism: Homo sapiens
Source: ChEA3 tissue library, innate immunity
Content: genes co-expressed with the factor in samples of this tissue

Co-expressed genes (300):
SERPINB9, CFLAR, TRAF1, DUSP5, ZNFX1, RNF144B, PI4K2B, CASP7, ABTB2, NFKB2, TDRD7, BAZ1A, RFTN1, BTG3, TICAM1, ELOVL7, DENND4A, TP53BP2, USP18, HIVEP2, TNFAIP3, GPR132, BIRC2, RP2, TNFAIP8,
PTPN1, IFIH1, B4GALT5, ALG2, MGAT2, PCGF5, CYRIA, HERC5, MASTL, IFIT5, TNFAIP2, ANKLE2, EPSTI1, EDEM1, RELA, PHF11, ARL8B, CCSER2, IRAK2, DHX58, ANKRD33B, TRIM26, OTUD4P1, CGAS, CYLD,
HERC6, PPP1R15B, TRIP10, STK26, DTX3L, RNF19B, CMPK2, PPP3CC, IFIT3, CD274, MAP3K8, MX1, SLC41A2, ELK1, ABI1, TJP2, UBE2Z, TRIM25, SGPP2, BCL2, DNAJB6, DDX60, DENND5A, ZC3H12A, CD83,
ADORA2A, NIBAN1, N4BP1, HIVEP1, MX2, PARP14, MAMLD1, SOD2, JADE3, TANK, TLK2, WTAP, MCOLN2, STAT4, XBP1, PIM3, ARL5B, IER5, PLSCR1, RBBP8, USP12, RUBCN, RIPK1, PARP12, SIAH2,
SAV1, NOCT, PNRC1, CCR7, YRDC, ETV3, RBM7, SLAMF7, TXN, WBP4, PNPT1, GTPBP1, ELF4, SNN, IL7, OAS2, LRRFIP2, TNIP3, CYP21A2, MB21D2, DCP1A, ICAM1, SBNO2, ZHX2, FKRP,
GPR137B, CDC73, PALM2AKAP2, NONOP2, NFE2L2, SOCS3, LITAF, HELZ2, NAMPT, DYRK3, FSD1L, CHST7, PLAGL1, CCL4, RNF31, SLC9A8, GCH1, NMI, BCL2A1, RAPGEF2, LYN, TMEM185B, REL, NFKBIA, SMURF1,
AMBRA1, TSPAN33, NT5C3A, PLA2G4A, IL1R1, ZNF267, ZNF140, ACOT9, RAP2C, ZNF277, PML, RALGAPA1P1, MYO1G, PLAGL2, PPTC7, STX11, TNIP1, RELB, STAT2, HESX1, CH17-472G23.4, LACTB, N4BP2L1, DRAM1, PDGFRL,
RFFL, GRAMD1A, BCL3, STAT5A, IL4R, ABRAXAS2, FUT4, CD80, RPS6KC1, SAMSN1, LRP12, STAT3, INTS12, IFI44, OASL, ACSL1, BCL2L1, TNIP2, PELI1, PTGS2, XAF1, ARAP2, KMO, NBN, RNF115,
MED17, ADA, KLF5, SNX9, PRPF3, IL15RA, IFIT2, TENT4A, CD44, XRN1, FYTTD1, RUNX3, CANT1, SERPINB1, SP100, IL36G, STK17A, KRT8P31, RDH14, SRC, CD40, IL10RA, GORAB, HS3ST3B1, TAP1,
PFKFB3, INSIG1, TENT2, EHD1, IMPDH1P10, SLFN5, AMPD3, TRIM22, RABGEF1, ARID5A, ZNRF2, HDX, ZBTB42, ZC3HAV1, GMEB2, CMTR1, KLF9, AC010980.2, SHFL, NAPA, GTF2B, IFIT1P1, DDX60L, RIPK2, SOCS1,
TNFSF9, CYTH1, PTGIR, ANTXR2, IL10, PDE4B, SMIM3, BLZF1, GTF2E2, PANX1, C17orf67, PARP9, DNAJB9, UBE2E1, SEC61B, TBC1D22B, ST3GAL4, DYNLT1, TRADD, CCNJ, NR4A3, PTGER4, TIPARP, AC010733.5, PDE7A,
SAMD9L, STRIP2, C21orf91, OAS3, ARFGAP3, FNBP1, PSEN1, CLCF1, SPINDOC, RSAD2, LCP2, ANO7L1, TP53INP2, NCOA7, STX17, APOL6, ETS2, HCG4P11, IL15, EZH2, TRAF3IP2, SAMTOR, PDSS1, EXOSC9, MICB

Transcription factor: NFKB1 (nuclear factor kappa B subunit 1)
